Organism: Mus musculus
Source: Gene Ontology annotations
Aspect: biological process
Evidence codes: IMP mutant phenotype

Genes annotated directly (1):
- Lin28a (lin-28 homolog A): involved in, IMP PMID:24732380

Further genes annotated to more specific terms (10):
C3, C3ar1, Cflar, Egr1, Il6ra, Itgb3, Myc, Pdgfb, Pdgfd, Serpinb7

GO term: positive regulation of cell proliferation involved in kidney development
Any process that activates or increases the frequency, rate or extent of cell proliferation involved in kidney development.
Identifier: GO:1901724
Synonyms: up regulation of cell proliferation involved in kidney development; up-regulation of cell proliferation involved in kidney development; upregulation of cell proliferation involved in kidney development
Parent terms: is a positive regulation of cell population proliferation
Regulates: positively regulates cell proliferation involved in kidney development
Child terms with annotated genes: positive regulation of glomerular mesangial cell proliferation (9); positive regulation of metanephric cap mesenchymal cell proliferation (1)
